Organism: Dictyostelium discoideum
Source: Gene Ontology annotations
Aspect: biological process
Evidence codes: IBA biological aspect of ancestor; IDA direct assay

Genes annotated directly (2):
- cofA (hypothetical protein): involved in, IDA PMID:10744862; IBA
- sevA (hypothetical protein): involved in, IDA PMID:1591239; IDA PMID:6897549; IBA

Genes annotated directly: involved in, IBA (14):
cofD-2 cofC-1 cofD-1 gnrB vilC gnrA vilB gnrC cofF cofE vilA cofC-2 vilD cofB

Further genes annotated to more specific terms (1):
- gmfA (ADF/cofilin-like domain-containing protein)

GO term: actin filament severing
The process in which an actin filament is broken down into smaller filaments.
Identifier: GO:0051014
Synonyms: F-actin severing
Parent terms: is a actin filament-based process
Child terms with annotated genes: actin filament debranching (1)
